# regulation of innate immune response

Organism: Mus musculus
Source: miEAA, miRPathDB GO Biological process mature

microRNAs (16):
mmu-miR-135a-5p, mmu-miR-509-5p, mmu-miR-148b-3p, mmu-miR-23a-3p, mmu-miR-511-5p, mmu-miR-152-3p, mmu-miR-148a-3p, mmu-miR-369-5p, mmu-miR-449c-5p, mmu-miR-1960, mmu-miR-449b, mmu-miR-582-5p, mmu-miR-23b-3p, mmu-miR-135b-5p, mmu-miR-378a-3p, mmu-miR-532-5p
